Organism: Homo sapiens
Source: Harmonizome dataset Pathway Commons Protein-Protein Interactions
Set type: interacting protein
Association: protein-protein associations from low-throughput or high-throughput protein-protein interaction data
Measurement: association by data aggregation

Genes (759):
AARS1, ABCE1, ABCF1, ACACA, ACAT1, ACLY, ACO2, ACOT13, ACSM3, ACTBL2, ACTN4, ACTR2, ACTR3, ADRA1B, AFDN, AGA, AGFG1, AHNAK, AHSG, AIMP2, AK2, AKR1C1, ALB, ALDH18A1, ALDH1B1,
ALDOA, ALYREF, AMPD3, ANKHD1, ANP32B, ANXA1, ANXA2, AP1M1, AP2A1, AP2A2, AP2B1, AP2M1, AP2S1, AP4E1, APOA1, APOA2, APOA4, APOBEC3C, APOC1, APOC2, APOC3, APOE, APRT, ARAP1, ARCN1,
ARF1, ARF5, ARF6, ARHGEF1, ARL2, ARPC3, ARPC4, ASNS, ATM, ATP2B1, ATP2B2, ATP2B3, ATP2B4, ATP5F1A, ATP5F1B, ATP5F1C, ATP5PO, ATP6V1B2, BAG2, BAG6, BBC3, BLVRB, BMP2K, BOLA2, BROX,
BYSL, BZW2, C1QBP, CABLES1, CACNA1A, CACNA1B, CACNA1C, CACNA1D, CACNA1E, CACNA1I, CACNA2D2, CACNA2D3, CACNB1, CACNB2, CACNB3, CACNB4, CACNG2, CACNG4, CACYBP, CAMTA1, CAND1, CAP1, CAPRIN1, CAPZA1, CAPZB,
CATSPER1, CATSPER2, CATSPER3, CATSPER4, CATSPERB, CATSPERD, CATSPERG, CBX3, CCAR1, CCT2, CCT4, CCT5, CDC45, CDCP1, CELF2, CEP44, CFB, CFD, CFH, CFL1, CHD4, CHKB, CKAP5, CLCA2, CLIC2,
CLIC5, CLNS1A, CLTB, CLTC, CNBP, CNGA1, CNGB1, CNN2, CNOT1, COASY, COMT, COPA, COPB1, COPE, CORO1B, CORO1C, CPNE1, CPSF6, CPSF7, CRB1, CRKL, CROT, CSNK1A1, CSNK1A1L, CSNK2A1,
CSNK2B, CST3, CTSD, CTSH, CYCS, DAB2, DBN1, DCC, DCD, DDB1, DDX1, DDX18, DDX42, DDX47, DDX6, DERL1, DGKG, DHX15, DHX16, DHX30, DIAPH1, DICER1, DIMT1, DLD, DMD,
DNAJB1, DNMT1, DYNC1H1, ECPAS, EDC4, EEF1B2, EEF1E1, EEF2, EFTUD2, EIF2S3, EIF3B, EIF3C, EIF3F, EIF3K, EIF4A1, EIF4A3, EIF4H, EIF5, EIF5B, EIF6, ELAVL1, EMD, EMG1, ENO1, EPB41,
EPN1, EPS15, EPS15L1, ERLIN1, ERLIN2, ESD, ESYT1, ESYT2, EXOC6, F2, F7, FARSB, FAU, FDFT1, FEN1, FERMT3, FGA, FKBP1B, FKBP4, FLNA, FLNB, FLNC, FLOT1, FLOT2, FN1,
FSCN1, FUS, G6PD, GABBR1, GALE, GALK1, GANAB, GAR1, GARIN5B, GART, GCN1, GDI2, GFAP, GJC2, GLRX3, GLUD1, GMPS, GNAI3, GNB1, GNB1L, GOLGA7, GP1BB, GRAP2, GSN, GSTK1,
GSTO1, GSTP1, GTPBP4, H1-10, H1-5, H2AC1, H2AZ2, H2BC11, H2BC12L, H4C6, HADHA, HBA2, HBG1, HBZ, HDAC1, HEATR1, HIP1, HK2, HMGA1, HMGB1, HMGB2, HNRNPDL, HNRNPF, HNRNPH2, HNRNPK,
HP, HP1BP3, HPX, HSP90AA1, HSPA1B, HSPA5, HSPE1, HSPG2, HTR3A, HTR3B, HTR3C, HTR3D, IDI1, IGDCC4, IGF2BP3, IGF2R, IGHG1, IGKC, ILF2, ILF3, ILK, IMMT, IMPDH2, IPO4, IPO5,
IPO7, IQGAP1, ITGA2, ITGA4, ITGA5, ITGAV, ITGB1, ITGB5, ITIH1, ITPR1, ITPR2, ITPR3, ITSN2, JARID2, KANK2, KARS1, KCNMA1, KIAA0232, KIDINS220, KLK3, KPNA2, KPNB1, KRT1, KRT10, KRT13,
KRT14, KRT16, KRT18, KRT2, KRT31, KRT5, KRT6A, KRT6B, KRT9, LARP1, LASP1, LAT, LCP1, LDB3, LDHA, LDHB, LGALS1, LMNB1, LONP1, LRBA, LRRC59, LSM12, LYPLA1, LYPLA2, MACF1,
MACROD1, MAP4, MAPK1, MAPRE1, MCM2, MCM3, MCM4, MCM6, MCOLN1, MCOLN2, MCOLN3, MDH2, MDN1, MIA2, MIF, MPP1, MRPL13, MRPL43, MRPS23, MRPS28, MRPS34, MRPS6, MRTO4, MSI2, MSN,
MTREX, MYBBP1A, MYH10, MYH9, MYL12B, MYL6, MYLK3, MYO18A, NAA15, NAA38, NACA, NAPA, NAPG, NARS1, NAT10, NCBP1, NCOA3, NDUFA2, NDUFA5, NDUFA9, NDUFS1, NDUFS3, NDUFV2, NECAP2, NHP2,
NLRC4, NONO, NOP56, NOP58, NPHS1, NPM1, NUCLEOLIN, NUDC, NUP155, NUP188, NUP205, NUP210, OBSL1, OLA1, OR2T6, OR3A2, OR8D2, ORAI1, P2RX1, PA2G4, PAFAH1B2, PAFAH1B3, PAICS, PALB2, PCDH1,
PCED1B, PCM1, PCNA, PDAP1, PDCD10, PDCD5, PDCD6, PDE4B, PDHA1, PDHB, PDIA6, PDLIM5, PDZRN4, PEG3, PELP1, PES1, PF4V1, PFDN2, PFKL, PFKP, PFN1, PGAM5, PGK1, PHB1, PHC3,
PHF5A, PHGDH, PI4KA, PICALM, PKM, PLA2G4F, PLAG1, PLEC, PMVK, PNP, POLR1C, POLR2C, PPBP, PPID, PPIH, PPP1CA, PPP1CB, PPP1CC, PPP2CA, PPP2R1A, PPT1, PRDX1, PRDX3, PRDX6, PRKCB,
PRMT1, PRMT5, PRPF19, PRPF4, PRPF8, PRPS2, PRSS1, PRSS3, PSMA2, PSMA3, PSMA4, PSMA5, PSMA6, PSMA7, PSMB1, PSMB2, PSMB3, PSMB5, PSMB6, PSMC5, PSMC6, PSMD11, PSMD12, PSMD13, PSMD2,
PSMD3, PSMD9, PSME3, PSMG1, PSMG2, PTGES3, PTPN11, PUF60, PYCR2, PYROXD2, QARS, QKI, QTRT2, RAB10, RAB11B, RAB35, RAB5C, RAB7A, RAC1, RAE1, RALY, RANBP1, RANBP2, RANBP3, RAP1B,
RAP2B, RBBP4, RBM12, RCC1, RCC2, RESF1, RLF, RNH1, RPA1, RPA2, RPL10, RPL10A, RPL12, RPL13A, RPL14, RPL15, RPL17, RPL18, RPL18A, RPL19, RPL21, RPL23, RPL23A, RPL24, RPL26,
RPL27A, RPL28, RPL29, RPL3, RPL31, RPL32, RPL35, RPL36, RPL38, RPL4, RPL5, RPL6, RPL7, RPL8, RPLP0, RPLP2, RPN1, RPS10, RPS15, RPS16, RPS19, RPS2, RPS23, RPS24, RPS25,
RPS26, RPS7, RPS8, RSU1, RTCB, RTRAF, RUVBL2, RYR1, RYR2, RYR3, S100A7, S100A8, SACS, SAR1A, SAR1B, SARS1, SART3, SCAF1, SCAP, SCN5A, SCRIB, SEC22B, SEC23B, SEC24C, SEC31A,
SEC61B, SEPTIN11, SEPTIN2, SEPTIN7, SEPTIN9, SERPING1, SET, SETX, SF1, SF3A3, SF3B1, SF3B3, SFPQ, SGO2, SH3BP5, SIPA1, SLA2, SLC1A5, SLC25A1, SLC25A13, SLC2A1, SLC3A2, SLC9A8, SLIRP, SMAP2,
SMARCA4, SMCHD1, SNAP23, SNAP29, SND1, SNRNP70, SNRPA, SNRPA1, SNRPB, SNRPD3, SNRPE, SNU13, SORBS3, SPAST, SPATA31A7, SPTBN1, SRI, SRM, SRP14, SRSF1, SRSF3, SRSF9, SSB, SSBP1, SSRP1,
ST13, STAT5B, STIM1, STIP1, STOM, STON2, STRAP, STX4, STXBP3, SUB1, SUPT5H, SYNCRIP, TALDO1, TARS1, TBC1D15, TFAM, TFRC, TGM2, THOC2, THRAP3, TIA1, TIAM1, TK1, TKT, TLN1,
TLN2, TMPO, TOP1, TOP2A, TPCN1, TPCN2, TPM3, TPR, TRAP1, TRAPPC11, TRAPPC3, TRDN, TRIM28, TRPA1, TRPC1, TRPC3, TRPC4, TRPC4AP, TRPC5, TRPC6, TRPC7, TRPM1, TRPM2, TRPM3, TRPM6,
TRPM7, TRPM8, TRPV1, TRPV2, TRPV3, TRPV4, TRPV5, TRPV6, TSC22D1, TTC9C, TTLL12, TTN, TTPAL, TTR, TUBB, TUBB4B, TUBB6, TUFM, TXN, TYMS, U2AF1, U2AF2, UBC, UBE2L3, UBE2M,
UBE2N, UBE2NL, UBL5, UBR4, USP15, USP39, UTP18, VAMP8, VAPA, VASP, VCAM1, VCL, VDAC1, VPS26A, VPS28, VPS35, WDR36, XPO1, XRCC5, XRCC6, YARS1, YBX1, YES1, YTHDF2, YWHAB,
YWHAE, YWHAG, YWHAH, YWHAQ, YWHAZ, ZNF232, ZNF292, ZW10, ZYX

Set: MYL4
myosin, light chain 4, alkali; atrial, embryonic. Myosin is a hexameric ATPase cellular motor protein. It is composed of two myosin heavy chains, two nonphosphorylatable myosin alkali light chains, and two phosphorylatable myosin regulatory light chains. This gene encodes a myosin alkali light chain that is found in embryonic muscle and adult atria. Two alternatively spliced transcript variants encoding the same protein have been found for this gene. [provided by RefSeq, Jul 2008] (NCBI Entrez Gene Database, 4635)
Link: http://www.ncbi.nlm.nih.gov/gene/4635
